Transcription factor: TCF12 (transcription factor 12)
Organism: Homo sapiens
Source: TFLink, small- and large-scale evidence (part 5 of 5)

Targets, continued:
SPMIP1, SPMIP2, SPMIP3, SPMIP4, SPMIP5, SPMIP6, SPMIP8, SPN, SPNS1, SPNS2, SPNS3, SPOCD1, SPOCK1, SPOCK2, SPOCK3, SPON1, SPON2, SPOP, SPOPL, SPOUT1, SPP1, SPPL2A, SPPL2B, SPPL3, SPR,
SPRED1, SPRED2, SPRED3, SPRING, SPRTN, SPRY1, SPRY2, SPRY4, SPRYD3, SPRYD4, SPRYD7, SPSB1, SPSB2, SPSB3, SPSB4, SPTA1, SPTAN1, SPTB, SPTBN1, SPTBN4, SPTBN5, SPTLC1, SPTLC2, SPTSSA, SPTSSB,
SPTY2D1, SPX, SQLE, SQOR, SQSTM1, SRA1, SRARP, SRBD1, SRC, SRCAP, SRCIN1, SRD5A1, SRD5A3, SREBF1, SREBF2, SREK1, SREK1IP1, SRF, SRFBP1, SRGAP1, SRGAP2, SRGAP2B, SRGAP2C, SRGAP3, SRGN,
SRI, SRM, SRMS, SRP14, SRP19, SRP54, SRP68, SRP72, SRP9, SRPK1, SRPK2, SRPK3, SRPRA, SRPRB, SRPX, SRPX2, SRR, SRRD, SRRM1, SRRM2, SRRM3, SRRM4, SRRM5, SRRT, SRSF1,
SRSF10, SRSF11, SRSF2, SRSF3, SRSF4, SRSF5, SRSF6, SRSF7, SRSF8, SRSF9, SRXN1, SS18, SS18L1, SS18L2, SSB, SSBP1, SSBP2, SSBP3, SSBP4, SSC4D, SSC5D, SSH1, SSH2, SSH3, SSNA1,
SSPN, SSPOP, SSR1, SSR2, SSR3, SSR4, SSRP1, SSTR2, SSTR5, SSU72, SSUH2, SSX2IP, ST13, ST18, ST20, ST3GAL1, ST3GAL2, ST3GAL3, ST3GAL4, ST3GAL5, ST3GAL6, ST6GAL1, ST6GAL2, ST6GALNAC1, ST6GALNAC2,
ST6GALNAC3, ST6GALNAC4, ST6GALNAC5, ST6GALNAC6, ST7, ST7L, ST8SIA1, ST8SIA2, ST8SIA4, ST8SIA5, ST8SIA6, STAB1, STAB2, STAC, STAC2, STAC3, STAG1, STAG2, STAG3, STAM, STAM2, STAMBP, STAMBPL1, STAP1, STAP2,
STAR, STARD10, STARD13, STARD3, STARD3NL, STARD4, STARD5, STARD6, STARD7, STARD8, STARD9, STAT1, STAT2, STAT3, STAT4, STAT5A, STAT5B, STAT6, STATH, STAU1, STAU2, STBD1, STC1, STC2, STEAP1,
STEAP1B, STEAP2, STEAP3, STEAP4, STEEP1, STIL, STIM1, STIM2, STIMATE, STIMATE-MUSTN1, STING1, STIP1, STK10, STK11, STK11IP, STK16, STK17A, STK17B, STK24, STK25, STK26, STK3, STK31, STK32A, STK32B,
STK32C, STK33, STK35, STK36, STK38, STK38L, STK4, STK40, STKLD1, STMN1, STMN3, STMND1, STMP1, STN1, STOM, STOML1, STOML2, STON1, STON2, STOX1, STOX2, STPG1, STPG2, STPG3, STPG4,
STRA6, STRADA, STRADB, STRAP, STRBP, STRC, STRIP1, STRIP2, STRN, STRN3, STRN4, STT3A, STT3B, STUB1, STUM, STX10, STX11, STX12, STX16, STX16-NPEPL1, STX17, STX18, STX19, STX1A, STX1B,
STX2, STX3, STX4, STX5, STX6, STX7, STX8, STXBP1, STXBP2, STXBP3, STXBP4, STXBP5, STXBP5L, STXBP6, STYK1, STYX, STYXL1, STYXL2, SUB1, SUCLA2, SUCLG1, SUCLG2, SUCNR1, SUCO, SUDS3,
SUFU, SUGCT, SUGP1, SUGP2, SUGT1, SULF2, SULT1A1, SULT1A2, SULT1B1, SULT1C2, SULT1C4, SULT1E1, SULT2B1, SULT6B1, SUMF1, SUMF2, SUMO1, SUMO2, SUMO3, SUN1, SUN2, SUN5, SUOX, SUPT16H, SUPT20H,
SUPT3H, SUPT4H1, SUPT5H, SUPT6H, SUPT7L, SUPV3L1, SURF1, SURF2, SURF4, SURF6, SUSD1, SUSD2, SUSD3, SUSD4, SUSD5, SUSD6, SUV39H1, SUV39H2, SUZ12, SV2A, SV2B, SV2C, SVBP, SVEP1, SVIL,
SVIP, SVOP, SVOPL, SWAP70, SWI5, SWSAP1, SWT1, SYAP1, SYBU, SYCE1, SYCE1L, SYCE2, SYCE3, SYCN, SYCP2, SYCP2L, SYDE1, SYDE2, SYF2, SYK, SYMPK, SYN1, SYN2, SYN3, SYNC,
SYNCRIP, SYNDIG1, SYNDIG1L, SYNE1, SYNE2, SYNE4, SYNGAP1, SYNGR1, SYNGR2, SYNGR3, SYNGR4, SYNJ1, SYNJ2, SYNJ2BP, SYNJ2BP-COX16, SYNM, SYNPO, SYNPO2, SYNPO2L, SYNRG, SYP, SYPL1, SYPL2, SYS1, SYS1-DBNDD2,
SYSRN, SYT1, SYT10, SYT12, SYT13, SYT14, SYT15, SYT17, SYT2, SYT3, SYT4, SYT5, SYT6, SYT7, SYT8, SYT9, SYTL1, SYTL2, SYTL3, SYTL5, SYVN1, SZRD1, SZT2, TAAR8, TAB1,
TAB2, TAB3, TAC1, TAC3, TACC1, TACC2, TACC3, TACO1, TACR1, TACR2, TACSTD2, TADA1, TADA2B, TADA3, TAF1, TAF10, TAF11, TAF12, TAF13, TAF15, TAF1A, TAF1B, TAF1C, TAF1D, TAF2,
TAF3, TAF4, TAF4B, TAF5, TAF5L, TAF6, TAF6L, TAF7, TAF8, TAF9, TAF9B, TAFA2, TAFA3, TAFA4, TAFAZZIN, TAGAP, TAGLN, TAGLN2, TAL1, TALDO1, TAMALIN, TAMM41, TANC1, TANC2, TANGO2,
TANGO6, TANK, TAOK1, TAOK2, TAOK3, TAP1, TAP2, TAPBP, TAPBPL, TAPT1, TARBP1, TARBP2, TARDBP, TARM1, TARS1, TARS2, TARS3, TAS1R1, TAS1R3, TAS2R1, TAS2R14, TAS2R41, TASL, TASOR, TASOR2,
TASP1, TATDN1, TATDN2, TATDN3, TAX1BP1, TAX1BP3, TBATA, TBC1D1, TBC1D10A, TBC1D10B, TBC1D10C, TBC1D12, TBC1D13, TBC1D14, TBC1D15, TBC1D16, TBC1D17, TBC1D19, TBC1D2, TBC1D20, TBC1D22A, TBC1D22B, TBC1D23, TBC1D24, TBC1D25,
TBC1D28, TBC1D2B, TBC1D30, TBC1D31, TBC1D32, TBC1D4, TBC1D5, TBC1D7, TBC1D8, TBC1D8B, TBC1D9, TBC1D9B, TBCA, TBCB, TBCC, TBCCD1, TBCD, TBCE, TBCEL, TBCK, TBK1, TBKBP1, TBL1X, TBL1XR1, TBL2,
TBL3, TBP, TBPL1, TBR1, TBX1, TBX10, TBX15, TBX18, TBX2, TBX20, TBX21, TBX3, TBX4, TBX5, TBX6, TBXA2R, TBXAS1, TBXT, TCAF1, TCAIM, TCAP, TCEA1, TCEA2, TCEA3, TCEAL1,
TCEAL4, TCEAL8, TCEAL9, TCEANC, TCEANC2, TCERG1, TCERG1L, TCF12, TCF15, TCF19, TCF20, TCF24, TCF25, TCF3, TCF4, TCF7, TCF7L1, TCF7L2, TCFL5, TCHHL1, TCHP, TCIM, TCIRG1, TCL1A, TCN2,
TCOF1, TCP1, TCP11, TCP11L1, TCP11L2, TCTA, TCTN1, TCTN2, TCTN3, TDG, TDH, TDP1, TDP2, TDRD10, TDRD12, TDRD3, TDRD5, TDRD7, TDRD9, TDRKH, TDRP, TEAD1, TEAD2, TEAD3, TEAD4,
TEC, TECPR1, TECPR2, TECR, TEDC1, TEDC2, TEF, TEFM, TEKT1, TEKT2, TEKT3, TEKT4, TEKTIP1, TELO2, TEN1, TENM2, TENM3, TENM4, TENT2, TENT4A, TENT4B, TENT5A, TENT5B, TENT5C, TENT5D,
TEP1, TEPSIN, TERB2, TERF1, TERF2, TERF2IP, TERT, TES, TESC, TESK1, TESK2, TESMIN, TESPA1, TET1, TET2, TET3, TEX10, TEX12, TEX14, TEX15, TEX19, TEX2, TEX22, TEX26, TEX261,
TEX264, TEX30, TEX36, TEX38, TEX46, TEX48, TEX52, TEX53, TEX54, TEX55, TEX56P, TEX9, TF, TFAM, TFAP2A, TFAP2B, TFAP2C, TFAP2D, TFAP2E, TFAP4, TFB1M, TFB2M, TFCP2, TFCP2L1, TFDP1,
TFDP2, TFE3, TFEB, TFEC, TFF1, TFF3, TFG, TFIP11, TFPI, TFPI2, TFPT, TFR2, TFRC, TG, TGDS, TGFA, TGFB1, TGFB1I1, TGFB2, TGFB3, TGFBI, TGFBR1, TGFBR2, TGFBR3, TGFBR3L,
TGFBRAP1, TGIF1, TGIF2, TGIF2-RAB5IF, TGM2, TGM3, TGM4, TGM5, TGM6, TGM7, TGOLN2, TGS1, TH, THADA, THAP1, THAP10, THAP11, THAP12, THAP2, THAP3, THAP4, THAP5, THAP6, THAP7, THAP8,
THAP9, THBD, THBS1, THBS2, THBS3, THBS4, THEM4, THEM6, THEMIS, THEMIS2, THG1L, THNSL1, THOC1, THOC2, THOC3, THOC5, THOC6, THOC7, THOP1, THRA, THRAP3, THRB, THSD1, THSD4, THSD7A,
THSD8, THTPA, THUMPD1, THUMPD2, THUMPD3, THY1, THYN1, TIA1, TIAL1, TIAM1, TIAM2, TICAM1, TICAM2, TICRR, TIE1, TIFA, TIFAB, TIGAR, TIGD1, TIGD2, TIGD3, TIGD4, TIGD5, TIGD6, TIGD7,
TIGIT, TIMCC, TIMELESS, TIMM10, TIMM10B, TIMM13, TIMM17A, TIMM17B, TIMM21, TIMM22, TIMM23, TIMM23B, TIMM29, TIMM44, TIMM50, TIMM8A, TIMM8B, TIMM9, TIMMDC1, TIMP1, TIMP2, TIMP3, TIMP4, TINAGL1, TINCR,
TINF2, TIPARP, TIPE1, TIPE2, TIPE3, TIPIN, TIPRL, TIRAP, TJAP1, TJP1, TJP2, TJP3, TK1, TK2, TKFC, TKT, TKTL1, TLCD1, TLCD2, TLCD3A, TLCD3B, TLCD4, TLCD4-RWDD3, TLCD5, TLDC2,
TLE1, TLE2, TLE3, TLE4, TLE5, TLE6, TLK1, TLK2, TLL1, TLL2, TLN1, TLN2, TLNRD1, TLR1, TLR10, TLR2, TLR3, TLR4, TLR5, TLR6, TLR9, TLX1, TLX2, TLX3, TM2D1,
TM2D2, TM2D3, TM4SF1, TM4SF19, TM4SF4, TM4SF5, TM6SF1, TM6SF2, TM7SF2, TM7SF3, TM9SF1, TM9SF2, TM9SF3, TM9SF4, TMA16, TMA7, TMBIM1, TMBIM4, TMBIM6, TMC1, TMC4, TMC5, TMC6, TMC7, TMC8,
TMCC1, TMCC2, TMCC3, TMCO1, TMCO2, TMCO4, TMCO6, TMED1, TMED10, TMED2, TMED3, TMED4, TMED5, TMED7, TMED8, TMED9, TMEFF1, TMEFF2, TMEM100, TMEM101, TMEM102, TMEM105, TMEM106A, TMEM106B, TMEM106C,
TMEM107, TMEM108, TMEM109, TMEM11, TMEM115, TMEM116, TMEM117, TMEM119, TMEM120A, TMEM120B, TMEM121, TMEM121B, TMEM123, TMEM125, TMEM126A, TMEM126B, TMEM127, TMEM128, TMEM129, TMEM130, TMEM131, TMEM131L, TMEM132A, TMEM132B, TMEM132D,
TMEM132E, TMEM134, TMEM135, TMEM138, TMEM139, TMEM140, TMEM141, TMEM143, TMEM144, TMEM145, TMEM147, TMEM14A, TMEM14B, TMEM14C, TMEM150A, TMEM150B, TMEM154, TMEM156, TMEM158, TMEM160, TMEM161A, TMEM161B, TMEM163, TMEM164, TMEM165,
TMEM167A, TMEM167B, TMEM168, TMEM169, TMEM17, TMEM170A, TMEM170B, TMEM171, TMEM175, TMEM176A, TMEM176B, TMEM177, TMEM178B, TMEM179, TMEM179B, TMEM18, TMEM181, TMEM182, TMEM183A, TMEM184A, TMEM184B, TMEM184C, TMEM185A, TMEM185B, TMEM186,
TMEM187, TMEM190, TMEM192, TMEM196, TMEM198, TMEM200A, TMEM200B, TMEM200C, TMEM201, TMEM203, TMEM204, TMEM205, TMEM208, TMEM209, TMEM210, TMEM212, TMEM213, TMEM214, TMEM216, TMEM217, TMEM218, TMEM219, TMEM221, TMEM222, TMEM223,
TMEM225B, TMEM229B, TMEM230, TMEM231, TMEM232, TMEM233, TMEM234, TMEM235, TMEM236, TMEM237, TMEM238, TMEM239, TMEM240, TMEM242, TMEM243, TMEM244, TMEM245, TMEM248, TMEM25, TMEM250, TMEM253, TMEM254, TMEM255B, TMEM256, TMEM256-PLSCR3,
TMEM258, TMEM259, TMEM260, TMEM263, TMEM266, TMEM267, TMEM268, TMEM271, TMEM272, TMEM273, TMEM275, TMEM33, TMEM35B, TMEM37, TMEM38A, TMEM38B, TMEM39A, TMEM39B, TMEM41A, TMEM41B, TMEM42, TMEM43, TMEM44, TMEM45A, TMEM45B,
TMEM47, TMEM50A, TMEM50B, TMEM51, TMEM52, TMEM52B, TMEM53, TMEM54, TMEM59, TMEM60, TMEM61, TMEM62, TMEM63A, TMEM63B, TMEM63C, TMEM64, TMEM65, TMEM67, TMEM68, TMEM69, TMEM70, TMEM71, TMEM74, TMEM74B, TMEM78,
TMEM79, TMEM80, TMEM82, TMEM86A, TMEM87A, TMEM87B, TMEM88, TMEM8B, TMEM9, TMEM91, TMEM92, TMEM94, TMEM97, TMEM9B, TMF1, TMIE, TMIGD2, TMIGD3, TMLHE, TMOD1, TMOD2, TMOD3, TMPO, TMPPE, TMPRSS11D,
TMPRSS11F, TMPRSS13, TMPRSS3, TMPRSS4, TMPRSS6, TMSB10, TMSB15A, TMSB15B, TMSB4X, TMSB4Y, TMT1A, TMT1B, TMTC1, TMTC2, TMTC3, TMTC4, TMUB1, TMUB2, TMX1, TMX2, TMX3, TMX4, TNC, TNF, TNFAIP1,
TNFAIP2, TNFAIP3, TNFAIP6, TNFAIP8, TNFRSF10A, TNFRSF10B, TNFRSF10C, TNFRSF10D, TNFRSF11A, TNFRSF11B, TNFRSF12A, TNFRSF13B, TNFRSF13C, TNFRSF14, TNFRSF17, TNFRSF18, TNFRSF19, TNFRSF1A, TNFRSF1B, TNFRSF21, TNFRSF25, TNFRSF4, TNFRSF6B, TNFRSF8, TNFRSF9,
TNFSF10, TNFSF11, TNFSF12, TNFSF13, TNFSF13B, TNFSF14, TNFSF15, TNFSF18, TNFSF4, TNFSF9, TNIK, TNIP1, TNIP2, TNIP3, TNK1, TNK2, TNKS, TNKS2, TNNC1, TNNC2, TNNI1, TNNI2, TNNI3, TNNI3K, TNNT1,
TNNT2, TNPO1, TNPO2, TNPO3, TNRC18, TNRC6A, TNRC6B, TNRC6C, TNS1, TNS2, TNS3, TNS4, TOB1, TOB2, TOE1, TOGARAM1, TOGARAM2, TOLLIP, TOM1, TOM1L1, TOM1L2, TOMM20, TOMM20L, TOMM22, TOMM34,
TOMM40, TOMM40L, TOMM5, TOMM6, TOMM7, TOMM70, TONSL, TOP1, TOP1MT, TOP2A, TOP2B, TOP3A, TOP3B, TOP6BL, TOPBP1, TOPORS, TOR1A, TOR1AIP1, TOR1AIP2, TOR1B, TOR2A, TOR3A, TOR4A, TOX, TOX2,
TOX3, TOX4, TP53, TP53BP1, TP53BP2, TP53I11, TP53I13, TP53I3, TP53INP1, TP53INP2, TP53RK, TP53TG5, TP63, TP73, TPBG, TPCN1, TPCN2, TPD52, TPD52L1, TPD52L2, TPGS1, TPGS2, TPH2, TPI1, TPK1,
TPM1, TPM2, TPM3, TPM4, TPMT, TPP1, TPP2, TPPP, TPPP2, TPPP3, TPR, TPRA1, TPRG1, TPRG1L, TPRKB, TPRN, TPSAB1, TPSB2, TPSD1, TPSG1, TPST1, TPST2, TPT1, TPX2, TRA2A,
TRA2B, TRABD, TRABD2A, TRABD2B, TRADD, TRAF1, TRAF2, TRAF3, TRAF3IP2, TRAF3IP3, TRAF4, TRAF5, TRAF6, TRAF7, TRAFD1, TRAIP, TRAJ10, TRAJ11, TRAJ12, TRAJ17, TRAJ18, TRAJ19, TRAJ22, TRAJ23, TRAJ24,
TRAJ25, TRAJ26, TRAJ27, TRAJ28, TRAJ30, TRAJ31, TRAJ33, TRAJ34, TRAJ35, TRAJ37, TRAJ4, TRAJ40, TRAJ41, TRAJ42, TRAJ45, TRAJ46, TRAJ47, TRAJ48, TRAJ49, TRAJ50, TRAJ52, TRAJ6, TRAJ61, TRAJ7, TRAK1,
TRAK2, TRAM1, TRAM1L1, TRAM2, TRANK1, TRAP1, TRAPPC1, TRAPPC10, TRAPPC11, TRAPPC12, TRAPPC13, TRAPPC14, TRAPPC2, TRAPPC2B, TRAPPC2L, TRAPPC3, TRAPPC3L, TRAPPC4, TRAPPC5, TRAPPC6A, TRAPPC6B, TRAPPC8, TRAPPC9, TRARG1, TRAT1,
TRAV13-2, TRAV14DV4, TRAV22, TRAV3, TRAV5, TRAV8-3, TRAV8-6, TRBJ2-1, TRBJ2-2, TRBJ2-2P, TRBJ2-3, TRBJ2-4, TRBJ2-5, TRBJ2-6, TRBJ2-7, TRBV11-3, TRBV12-4, TRBV13, TRBV14, TRBV18, TRBV2, TRBV27, TRBV30, TRBV5-1, TRBV5-4,
TRBV5-5, TRBV6-1, TRBV6-6, TRBV7-3, TRDJ1, TRDJ3, TRDMT1, TRDV1, TRDV2, TRDV3, TREM1, TREML1, TREML2, TREML4, TRERF1, TREX1, TREX2, TRGJP, TRGJP1, TRGV1, TRGV2, TRGV5, TRGV9, TRIAP1, TRIB1,
TRIB2, TRIB3, TRIL, TRIM10, TRIM11, TRIM13, TRIM14, TRIM15, TRIM16, TRIM16L, TRIM17, TRIM2, TRIM21, TRIM22, TRIM23, TRIM24, TRIM25, TRIM26, TRIM27, TRIM28, TRIM29, TRIM3, TRIM31, TRIM32, TRIM33,
TRIM34, TRIM35, TRIM36, TRIM37, TRIM38, TRIM39, TRIM4, TRIM41, TRIM44, TRIM45, TRIM46, TRIM47, TRIM5, TRIM50, TRIM52, TRIM54, TRIM55, TRIM56, TRIM58, TRIM59, TRIM6, TRIM6-TRIM34, TRIM62, TRIM63, TRIM65,
TRIM66, TRIM67, TRIM68, TRIM69, TRIM7, TRIM71, TRIM8, TRIM9, TRIML2, TRIO, TRIOBP, TRIP10, TRIP11, TRIP12, TRIP13, TRIP4, TRIP6, TRIR, TRIT1, TRMO, TRMT1, TRMT10A, TRMT10B, TRMT10C, TRMT11,
TRMT112, TRMT13, TRMT1L, TRMT2A, TRMT2B, TRMT44, TRMT5, TRMT6, TRMT61A, TRMT61B, TRMT9B, TRMU, TRNAU1AP, TRNP1, TRNT1, TROAP, TRPA1, TRPC1, TRPC3, TRPC4, TRPC4AP, TRPC6, TRPM1, TRPM2, TRPM3,
TRPM4, TRPM6, TRPM7, TRPM8, TRPS1, TRPT1, TRPV2, TRPV3, TRPV4, TRPV6, TRRAP, TRUB1, TRUB2, TSACC, TSBP1, TSC1, TSC2, TSC22D1, TSC22D2, TSC22D3, TSC22D4, TSEN15, TSEN2, TSEN34, TSEN54,
TSFM, TSG101, TSGA10, TSHR, TSHZ1, TSHZ3, TSKU, TSLIG1, TSLIG2, TSLIG3A, TSLIG3B, TSLIG3C, TSLP, TSN, TSNARE1, TSNAX, TSNAX-DISC1, TSNAXIP1, TSPAN1, TSPAN10, TSPAN11, TSPAN12, TSPAN13, TSPAN14, TSPAN15,
TSPAN16, TSPAN17, TSPAN18, TSPAN19, TSPAN2, TSPAN3, TSPAN31, TSPAN32, TSPAN33, TSPAN4, TSPAN5, TSPAN6, TSPAN7, TSPAN9, TSPEAR, TSPO, TSPOAP1, TSPYL1, TSPYL2, TSPYL4, TSPYL5, TSR1, TSR2, TSR3, TSSC4,
TSSK3, TSSK6, TST, TSTD1, TSTD2, TSTD3P, TTBK1, TTBK2, TTC1, TTC12, TTC13, TTC14, TTC16, TTC17, TTC19, TTC21A, TTC21B, TTC22, TTC23, TTC23L, TTC24, TTC27, TTC28, TTC29, TTC3,
TTC31, TTC32, TTC33, TTC38, TTC39A, TTC39B, TTC39C, TTC4, TTC5, TTC6, TTC7A, TTC7B, TTC8, TTC9, TTC9B, TTC9C, TTF1, TTF2, TTI1, TTI2, TTK, TTL, TTLL1, TTLL10, TTLL11,
TTLL12, TTLL13, TTLL3, TTLL4, TTLL5, TTLL6, TTLL7, TTLL8, TTLL9, TTPA, TTPAL, TTYH1, TTYH2, TTYH3, TUB, TUBA1A, TUBA1B, TUBA1C, TUBA4A, TUBA4B, TUBA8, TUBB, TUBB2A, TUBB2B, TUBB3,
TUBB4A, TUBB4B, TUBB6, TUBB8, TUBD1, TUBE1, TUBG1, TUBG2, TUBGCP2, TUBGCP3, TUBGCP4, TUBGCP5, TUBGCP6, TUFM, TUFT1, TULP2, TULP3, TULP4, TUNAR, TUSC1, TUSC2, TUSC3, TUT1, TUT4, TUT7,
TVP23A, TVP23B, TVP23C, TWF1, TWF2, TWIST1, TWIST2, TWNK, TWSG1, TXK, TXLNA, TXLNB, TXLNG, TXN, TXN2, TXNDC11, TXNDC12, TXNDC15, TXNDC16, TXNDC17, TXNDC2, TXNDC5, TXNDC9, TXNIP, TXNL1,
TXNL4A, TXNL4B, TXNRD1, TXNRD2, TXNRD3, TYK2, TYMP, TYMS, TYRO3, TYROBP, TYRP1, TYSND1, TYW1, TYW1B, TYW2, TYW3, TYW5, TZMP1, U2AF1, U2AF1L4, U2AF2, U2SURP, UACA, UAP1, UAP1L1,
UBA1, UBA2, UBA3, UBA5, UBA52, UBA6, UBA7, UBAC1, UBAC2, UBALD1, UBALD2, UBAP1, UBAP1L, UBAP2, UBAP2L, UBASH3A, UBASH3B, UBB, UBC, UBE2A, UBE2B, UBE2C, UBE2D1, UBE2D2, UBE2D3,
UBE2D4, UBE2E1, UBE2E2, UBE2E3, UBE2F, UBE2F-SCLY, UBE2G1, UBE2G2, UBE2H, UBE2I, UBE2J1, UBE2J2, UBE2K, UBE2L3, UBE2L5, UBE2L6, UBE2M, UBE2N, UBE2O, UBE2Q1, UBE2Q2, UBE2R2, UBE2S, UBE2T, UBE2V1,
UBE2V2, UBE2W, UBE2Z, UBE3A, UBE3B, UBE3C, UBE3D, UBE4A, UBE4B, UBFD1, UBIAD1, UBL3, UBL4A, UBL5, UBL7, UBLCP1, UBN1, UBN2, UBOX5, UBP1, UBQLN1, UBQLN2, UBQLN4, UBQLNL, UBR1,
UBR2, UBR3, UBR4, UBR5, UBR7, UBTD1, UBTD2, UBTF, UBXN1, UBXN10, UBXN11, UBXN2A, UBXN2B, UBXN4, UBXN6, UBXN7, UBXN8, UCHL1, UCHL3, UCHL5, UCK1, UCK2, UCKL1, UCN2, UCP1,
UCP2, UEVLD, UFC1, UFD1, UFL1, UFM1, UFSP1, UFSP2, UGCG, UGDH, UGGT1, UGGT2, UGP2, UGT1A5, UGT1A6, UGT2A3, UGT2B10, UGT2B11, UGT2B15, UGT2B28, UGT2B7, UGT3A2, UGT8, UHMK1, UHRF1,
UHRF2, UIMC1, ULBP1, ULBP2, ULBP3, ULK1, ULK2, ULK3, ULK4, UMAD1, UMODL1, UMPS, UNC119, UNC119B, UNC13A, UNC13B, UNC13D, UNC45A, UNC50, UNC5A, UNC5B, UNC5C, UNC5CL, UNC5D, UNC79,
UNC80, UNC93A, UNC93B1, UNCX, UNG, UNK, UNKL, UPB1, UPF1, UPF2, UPF3A, UPF3B, UPK2, UPK3A, UPK3B, UPK3BL1, UPP1, UPP2, UPRT, UQCC1, UQCC2, UQCC3, UQCC4, UQCC5, UQCC6,
UQCR10, UQCR11, UQCRB, UQCRC1, UQCRC2, UQCRH, UQCRQ, URB1, URB2, URGCP, URGCP-MRPS24, URI1, URM1, UROC1, UROD, UROS, USB1, USE1, USF1, USF2, USF3, USH1C, USH1G, USHBP1, USO1,
USP1, USP10, USP11, USP12, USP13, USP14, USP15, USP16, USP18, USP19, USP2, USP20, USP21, USP22, USP24, USP25, USP27X, USP28, USP29, USP3, USP30, USP31, USP32, USP33, USP34,
USP35, USP36, USP37, USP38, USP39, USP4, USP40, USP41P, USP42, USP43, USP44, USP45, USP46, USP47, USP48, USP49, USP5, USP50, USP51, USP53, USP54, USP6NL, USP7, USP8, USP9X,
USPL1, UST, UTP11, UTP14A, UTP15, UTP18, UTP20, UTP23, UTP25, UTP3, UTP4, UTP6, UTRN, UTS2, UTS2B, UTS2R, UVRAG, UVSSA, UXS1, UXT, VAC14, VAMP1, VAMP2, VAMP3, VAMP4,
VAMP5, VAMP7, VAMP8, VANGL1, VANGL2, VAPA, VAPB, VARS1, VARS2, VASH1, VASH2, VASN, VASP, VAT1, VAT1L, VAV1, VAV2, VAV3, VAX1, VAX2, VBP1, VCAM1, VCAN, VCF1, VCF2,
VCL, VCP, VCPIP1, VCPKMT, VDAC1, VDAC2, VDAC3, VDR, VEGFA, VEGFB, VEGFC, VEGFD, VENTX, VEPH1, VEZF1, VEZT, VGF, VGLL2, VGLL3, VGLL4, VHL, VIL1, VILL, VIM, VIP,
VIPAS39, VIPR1, VIPR2, VIRMA, VIT, VKORC1, VKORC1L1, VLDLR, VMA12, VMA21, VMA22, VMAC, VMO1, VMP1, VNN2, VNN3P, VOPP1, VPREB1, VPREB3, VPS11, VPS13A, VPS13B, VPS13C, VPS13D, VPS16,
VPS18, VPS25, VPS26A, VPS26B, VPS26C, VPS28, VPS29, VPS33A, VPS33B, VPS35, VPS35L, VPS36, VPS37A, VPS37B, VPS37C, VPS37D, VPS39, VPS41, VPS45, VPS4A, VPS4B, VPS50, VPS51, VPS52, VPS53,
VPS54, VPS72, VPS8, VPS9D1, VRK1, VRK2, VRK3, VRTN, VSIG1, VSIG10, VSIG10L, VSIG2, VSIG4, VSIG8, VSIR, VSNL1, VSTM1, VSTM2L, VTA1, VTI1A, VTI1B, VWA1, VWA2, VWA3B, VWA5A,
VWA5B2, VWA7, VWA8, VWC2, VWC2L, VWCE, VWDE, VWF, VXN, WAC, WAPL, WARS1, WARS2, WAS, WASF1, WASF2, WASF3, WASHC2A, WASHC2C, WASHC3, WASHC4, WASHC5, WASL, WBP1, WBP11,
WBP1L, WBP2, WBP2NL, WBP4, WDCP, WDFY1, WDFY2, WDFY3, WDFY4, WDHD1, WDPCP, WDR1, WDR11, WDR12, WDR13, WDR17, WDR18, WDR19, WDR20, WDR24, WDR25, WDR26, WDR27, WDR3, WDR31,
WDR33, WDR35, WDR36, WDR37, WDR38, WDR4, WDR41, WDR43, WDR44, WDR45, WDR45B, WDR46, WDR47, WDR48, WDR49, WDR5, WDR53, WDR54, WDR55, WDR59, WDR5B, WDR6, WDR62, WDR7, WDR70,
WDR73, WDR74, WDR75, WDR76, WDR77, WDR81, WDR82, WDR83, WDR83OS, WDR86, WDR87, WDR89, WDR90, WDR91, WDR93, WDR97, WDSUB1, WDTC1, WEE1, WEE2, WFDC1, WFDC2, WFDC3, WFDC5, WFIKKN1,
WFS1, WHAMM, WHR1, WHRN, WIF1, WIPF1, WIPF2, WIPF3, WIPI1, WIPI2, WIZ, WLS, WNK1, WNK2, WNK3, WNK4, WNT1, WNT10A, WNT10B, WNT11, WNT2, WNT2B, WNT3, WNT3A, WNT5A,
WNT5B, WNT6, WNT7A, WNT7B, WNT8A, WNT9A, WNT9B, WRAP53, WRAP73, WRN, WRNIP1, WSB1, WSB2, WSCD1, WSCD2, WT1, WTAP, WTIP, WWC1, WWC2, WWC3, WWOX, WWP1, WWP2, WWTR1,
XAB2, XAF1, XBP1, XCR1, XDH, XIAP, XIRP1, XIRP2, XK, XKR4, XKR5, XKR6, XKR7, XKR8, XKR9, XKRX, XPA, XPC, XPNPEP1, XPNPEP2, XPNPEP3, XPO1, XPO4, XPO5, XPO6,
XPO7, XPOT, XPR1, XRCC1, XRCC2, XRCC3, XRCC4, XRCC5, XRCC6, XRN1, XRN2, XRRA1, XTBD1, XXYLT1, XYLB, XYLT1, XYLT2, YAE1, YAF2, YAP1, YARS1, YARS2, YBEY, YBX1, YBX2,
YBX3, YDJC, YEATS2, YEATS4, YES1, YIF1A, YIF1B, YIPF1, YIPF2, YIPF3, YIPF4, YIPF5, YIPF6, YIPF7, YJEFN3, YJU2, YJU2B, YKT6, YLPM1, YME1L1, YOD1, YPEL1, YPEL2, YPEL3, YPEL4,
YPEL5, YRDC, YTHDC1, YTHDC2, YTHDF1, YTHDF2, YTHDF3, YWHAB, YWHAE, YWHAG, YWHAH, YWHAQ, YWHAZ, YY1, YY1AP1, ZACN, ZAP70, ZAR1, ZAR1L, ZBBX, ZBED1, ZBED10P, ZBED11, ZBED2, ZBED3,
ZBED4, ZBED5, ZBED6, ZBED8, ZBED8L, ZBP1, ZBTB1, ZBTB10, ZBTB11, ZBTB12, ZBTB14, ZBTB16, ZBTB17, ZBTB18, ZBTB2, ZBTB20, ZBTB21, ZBTB22, ZBTB24, ZBTB25, ZBTB26, ZBTB3, ZBTB32, ZBTB33, ZBTB34,
ZBTB35, ZBTB37, ZBTB38, ZBTB39, ZBTB4, ZBTB40, ZBTB41, ZBTB42, ZBTB43, ZBTB44, ZBTB45, ZBTB46, ZBTB47, ZBTB48, ZBTB49, ZBTB5, ZBTB6, ZBTB7A, ZBTB7B, ZBTB7C, ZBTB8A, ZBTB8B, ZBTB9, ZC2HC1A, ZC2HC1C,
ZC3H10, ZC3H11A, ZC3H11D, ZC3H12A, ZC3H12C, ZC3H12D, ZC3H13, ZC3H14, ZC3H15, ZC3H18, ZC3H3, ZC3H4, ZC3H6, ZC3H7A, ZC3H7B, ZC3H8, ZC3HAV1, ZC3HAV1L, ZC3HC1, ZC4H2, ZCCHC10, ZCCHC12, ZCCHC14, ZCCHC17, ZCCHC18,
ZCCHC2, ZCCHC24, ZCCHC3, ZCCHC4, ZCCHC7, ZCCHC8, ZCCHC9, ZCRB1, ZCWPW1, ZCWPW2, ZDBF2, ZDHHC1, ZDHHC12, ZDHHC13, ZDHHC14, ZDHHC15, ZDHHC16, ZDHHC17, ZDHHC18, ZDHHC2, ZDHHC20, ZDHHC21, ZDHHC22, ZDHHC23, ZDHHC24,
ZDHHC3, ZDHHC4, ZDHHC5, ZDHHC6, ZDHHC7, ZDHHC8, ZDHHC9, ZEB1, ZEB2, ZER1, ZFAND1, ZFAND2A, ZFAND2B, ZFAND3, ZFAND4, ZFAND5, ZFAND6, ZFAT, ZFC3H1, ZFHX2, ZFHX3, ZFHX4, ZFP1, ZFP14, ZFP2,
ZFP28, ZFP3, ZFP30, ZFP36, ZFP36L1, ZFP36L2, ZFP37, ZFP41, ZFP42, ZFP57, ZFP62, ZFP64, ZFP69, ZFP69B, ZFP82, ZFP90, ZFP91, ZFP91-CNTF, ZFPL1, ZFPM1, ZFPM2, ZFR, ZFR2, ZFTA, ZFTRAF1,
ZFX, ZFY, ZFYVE1, ZFYVE16, ZFYVE19, ZFYVE21, ZFYVE26, ZFYVE27, ZFYVE28, ZFYVE9, ZG16B, ZGLP1, ZGPAT, ZGRF1, ZHX1, ZHX1-C8orf76, ZHX2, ZHX3, ZIC1, ZIC2, ZIC3, ZIC4, ZIC5, ZIK1, ZKSCAN1,
ZKSCAN2, ZKSCAN3, ZKSCAN4, ZKSCAN5, ZKSCAN7, ZKSCAN8, ZMAT1, ZMAT2, ZMAT3, ZMAT4, ZMAT5, ZMIZ1, ZMIZ2, ZMPSTE24, ZMYM1, ZMYM2, ZMYM3, ZMYM4, ZMYM5, ZMYM6, ZMYND11, ZMYND12, ZMYND15, ZMYND19, ZMYND8,
ZNF10, ZNF100, ZNF101, ZNF106, ZNF107, ZNF112, ZNF114, ZNF117, ZNF12, ZNF121, ZNF124, ZNF132, ZNF133, ZNF134, ZNF136, ZNF138, ZNF14, ZNF140, ZNF141, ZNF142, ZNF143, ZNF146, ZNF148, ZNF155, ZNF16,
ZNF160, ZNF165, ZNF169, ZNF17, ZNF174, ZNF175, ZNF177, ZNF18, ZNF180, ZNF181, ZNF182, ZNF184, ZNF185, ZNF189, ZNF19, ZNF195, ZNF197, ZNF2, ZNF20, ZNF200, ZNF202, ZNF205, ZNF207, ZNF211, ZNF212,
ZNF213, ZNF214, ZNF217, ZNF219, ZNF221, ZNF222, ZNF223, ZNF224, ZNF225, ZNF226, ZNF227, ZNF229, ZNF23, ZNF230, ZNF232, ZNF233, ZNF234, ZNF235, ZNF236, ZNF239, ZNF24, ZNF248, ZNF25, ZNF250, ZNF251,
ZNF253, ZNF254, ZNF256, ZNF26, ZNF260, ZNF263, ZNF264, ZNF266, ZNF267, ZNF268, ZNF273, ZNF274, ZNF275, ZNF276, ZNF277, ZNF28, ZNF280A, ZNF280B, ZNF280C, ZNF280D, ZNF281, ZNF282, ZNF283, ZNF284, ZNF285,
ZNF286A, ZNF286B, ZNF287, ZNF292, ZNF296, ZNF3, ZNF30, ZNF300, ZNF302, ZNF304, ZNF311, ZNF316, ZNF317, ZNF318, ZNF319, ZNF32, ZNF320, ZNF321P, ZNF322, ZNF324, ZNF324B, ZNF326, ZNF329, ZNF331, ZNF333,
ZNF334, ZNF335, ZNF337, ZNF33A, ZNF33B, ZNF34, ZNF341, ZNF343, ZNF345, ZNF346, ZNF347, ZNF35, ZNF350, ZNF354A, ZNF354B, ZNF354C, ZNF358, ZNF362, ZNF365, ZNF367, ZNF37A, ZNF382, ZNF383, ZNF384, ZNF385A,
ZNF385B, ZNF385C, ZNF391, ZNF394, ZNF395, ZNF396, ZNF397, ZNF398, ZNF404, ZNF407, ZNF408, ZNF41, ZNF410, ZNF414, ZNF416, ZNF417, ZNF418, ZNF419, ZNF420, ZNF423, ZNF425, ZNF426, ZNF428, ZNF429, ZNF43,
ZNF430, ZNF431, ZNF432, ZNF433, ZNF436, ZNF438, ZNF439, ZNF44, ZNF440, ZNF441, ZNF442, ZNF443, ZNF444, ZNF445, ZNF446, ZNF449, ZNF45, ZNF451, ZNF460, ZNF461, ZNF462, ZNF467, ZNF468, ZNF470, ZNF471,
ZNF473, ZNF474, ZNF48, ZNF480, ZNF483, ZNF484, ZNF485, ZNF486, ZNF487, ZNF488, ZNF490, ZNF491, ZNF493, ZNF496, ZNF497, ZNF500, ZNF501, ZNF502, ZNF503, ZNF506, ZNF507, ZNF510, ZNF511, ZNF511-PRAP1, ZNF512,
ZNF512B, ZNF513, ZNF514, ZNF516, ZNF517, ZNF518A, ZNF518B, ZNF519, ZNF521, ZNF524, ZNF525, ZNF526, ZNF527, ZNF528, ZNF529, ZNF530, ZNF532, ZNF536, ZNF540, ZNF543, ZNF544, ZNF546, ZNF547, ZNF548, ZNF549,
ZNF550, ZNF551, ZNF552, ZNF554, ZNF555, ZNF556, ZNF557, ZNF558, ZNF559, ZNF561, ZNF562, ZNF563, ZNF564, ZNF565, ZNF566, ZNF567, ZNF568, ZNF569, ZNF57, ZNF570, ZNF571, ZNF572, ZNF573, ZNF574, ZNF575,
ZNF576, ZNF577, ZNF578, ZNF579, ZNF580, ZNF581, ZNF582, ZNF583, ZNF584, ZNF585A, ZNF585B, ZNF586, ZNF587, ZNF587B, ZNF589, ZNF592, ZNF593, ZNF594, ZNF596, ZNF597, ZNF598, ZNF599, ZNF600, ZNF605, ZNF606,
ZNF607, ZNF608, ZNF609, ZNF610, ZNF611, ZNF613, ZNF614, ZNF615, ZNF616, ZNF618, ZNF619, ZNF620, ZNF621, ZNF622, ZNF623, ZNF624, ZNF625, ZNF625-ZNF20, ZNF626, ZNF627, ZNF628, ZNF629, ZNF630, ZNF638, ZNF639,
ZNF641, ZNF644, ZNF646, ZNF648, ZNF649, ZNF652, ZNF653, ZNF654, ZNF655, ZNF66, ZNF660, ZNF664, ZNF665, ZNF667, ZNF668, ZNF669, ZNF670, ZNF670-ZNF695, ZNF671, ZNF672, ZNF674, ZNF675, ZNF678, ZNF680, ZNF681,
ZNF682, ZNF683, ZNF684, ZNF687, ZNF688, ZNF689, ZNF69, ZNF691, ZNF692, ZNF695, ZNF696, ZNF697, ZNF699, ZNF7, ZNF70, ZNF700, ZNF701, ZNF703, ZNF704, ZNF705A, ZNF706, ZNF707, ZNF708, ZNF709, ZNF71,
ZNF710, ZNF711, ZNF713, ZNF714, ZNF717, ZNF718, ZNF721, ZNF724, ZNF726, ZNF730, ZNF732, ZNF736, ZNF737, ZNF738, ZNF74, ZNF740, ZNF746, ZNF747, ZNF749, ZNF75A, ZNF75D, ZNF76, ZNF761, ZNF763, ZNF764,
ZNF765, ZNF766, ZNF768, ZNF77, ZNF770, ZNF771, ZNF772, ZNF773, ZNF774, ZNF775, ZNF776, ZNF777, ZNF778, ZNF780A, ZNF780B, ZNF781, ZNF782, ZNF783, ZNF784, ZNF785, ZNF786, ZNF787, ZNF788P, ZNF789, ZNF79,
ZNF790, ZNF791, ZNF792, ZNF799, ZNF8, ZNF800, ZNF804A, ZNF804B, ZNF805, ZNF808, ZNF81, ZNF813, ZNF814, ZNF816, ZNF821, ZNF823, ZNF827, ZNF829, ZNF83, ZNF830, ZNF836, ZNF837, ZNF839, ZNF84, ZNF841,
ZNF843, ZNF844, ZNF845, ZNF846, ZNF85, ZNF850, ZNF852, ZNF853, ZNF860, ZNF862, ZNF865, ZNF875, ZNF878, ZNF879, ZNF888, ZNF891, ZNF91, ZNF92, ZNF93, ZNFX1, ZNG1C, ZNG1E, ZNHIT1, ZNHIT2, ZNHIT3,
ZNHIT6, ZNRD2, ZNRF1, ZNRF2, ZNRF3, ZP1, ZP3, ZPBP, ZPBP2, ZPLD1, ZPR1, ZRANB2, ZRANB3, ZRSR2, ZSCAN10, ZSCAN12, ZSCAN16, ZSCAN18, ZSCAN2, ZSCAN20, ZSCAN21, ZSCAN22, ZSCAN23, ZSCAN25, ZSCAN26,
ZSCAN29, ZSCAN30, ZSCAN31, ZSCAN32, ZSCAN5A, ZSCAN9, ZSWIM1, ZSWIM2, ZSWIM3, ZSWIM4, ZSWIM5, ZSWIM6, ZSWIM7, ZSWIM8, ZSWIM9, ZUP1, ZW10, ZWILCH, ZWINT, ZXDC, ZYG11A, ZYG11B, ZYX, ZZEF1, ZZZ3
